head mesenchyme
Danio rerio, FishEnrichr library Phenotype GeneRIF Predicted zscore

Set type: genes predicted for the term from their co-expression with genes already linked to it

Genes (107):
actl6a, akap12b, alcamb, apela, aplnrb, arf1, bmp2b, bms1, cart4, ccnd1, cdkn1ca, cdx1a, cdx4, cers2b, chrd, crabp2b, ctcf, cyp26a1, ddx27, dkk1b, dld, dlx3b, dpy30, dvl2, efnb2b,
elavl1a, etv4, etv5b, fbl, fgf24, fgf3, fgf8a, foxa2, foxa3, foxd3, foxi1, fzd7a, fzd7b, gar1, gata5, gata6, gbx1, gpc4, gsc, gspt1l, hdac1, her1, her7, her8a, hes3,
hes6, hspb1, irx7, ism1, itga5, kri1, lft1, lft2, meox1, mespba, metap2b, msgn1, mttp, myf5, nkx2.7, nog1, nom1, nop10, noto, nucleolin, olig4, otx2a, pes1, polr1d, psenen,
racgap1, rad51, rasl11b, rax, rbmx, ripply1, ror2, ruvbl2, sae1, sall4, sec31a, selenoh, sfrp1a, slc43a1a, smarca4a, smo, snai1a, snu13b, sox32, ssrp1a, stm, tbx16, tbx16l, tbxta, tdgf1,
vangl2, wnt11, wnt5b, wnt8a, yap1, ybx1, znfl1
